# methylammonium transmembrane transport

Organism: Macaca mulatta
Source: Gene Ontology annotations
Aspect: biological process
Evidence codes: IEA electronic annotation

The process in which methylammonium is transported across a membrane.

Genes annotated directly (1):
- RHAG (Rh associated glycoprotein): involved in, IEA

Identifier: GO:0072489
Synonyms: methylammonium membrane transport
Parent terms: is a methylammonium transport; is a transmembrane transport
